Gene set: Infertility MP:0001924
Species: Mus musculus
Database: Enrichr library MGI Mammalian Phenotype Level 4 2024
Set type: genes associated with a phenotype
Resource: http://www.informatics.jax.org/

Genes (115):
Ache, Agtpbp1, Aire, Ak9, Akap12, Ank1, Aqp2, Atm, Atp2b2, Atp9a, Bbs5, Bicc1, Bmal1, Cacna1a, Cbfa2t2, Cbx3, Ccnb1ip1, Cdk2, CGB1, Clcn1, Col4a1, Cpe, Cplx1, Cpsf6, Ddr2,
Dmc1, Dnmt3l, Duox2, Efemp1, Ercc1, Esr1, Evc, Fancd2, Fancg, Fgf23, Foxj1, Gadd45g, Gnao1, Gng13, Gsx1, Hcn2, Hmga2, Hmox1, Hnf1a, Hoxa11, Hoxa13, Igf1, Kif18a, Kiss1r, Kit,
Kitl, Kl, Klf3, Lep, Lepr, Lgr4, Lhx9, Lmna, Lmx1a, Lrrc8a, Mark2, Mcph1, Mmp14, Mpz, Neil1, Nek7, Npc1, Nr5a1, Oca2, Pcna, Pex7, Pgap1, Ggt1, Porcn, Pou1f1,
Prkar1a, Pkd1, Prkra, Prm1, Prm2, Psmc3ip, Ptch1, Pth2, Ptprj, Rad51c, Rbm46, Rec8, Reln, Rps6ka3, Rtp2, Sh3pxd2b, Slc12a6, Slc45a2, Smarca2, Smc1b, Smtn, Snap25, Spast, Spata22, Spdya,
Spta1, Sptb, Ss18l1, Stmn2, Syce1, Syt2, Tgfb1, Tnrc6b, Trim37, Trip13, Wnt7a, Zcchc8, Zeb1, Zfp143, Zglp1
